Organism: Homo sapiens
Source: Gene Ontology annotations
Aspect: biological process
Evidence codes: IDA direct assay; IEA electronic annotation

Genes annotated directly (3):
- GUK1 (guanylate kinase 1): involved in, IEA
- NT5C2 (5'-nucleotidase, cytosolic II): involved in, IDA PMID:1659319; IDA PMID:9371705; IEA
- NT5DC4 (5'-nucleotidase domain containing 4): involved in, IEA

Further genes annotated to more specific terms (6):
- DNPH1 (2'-deoxynucleoside 5'-phosphate N-hydrolase 1)
- GDA (guanine deaminase)
- NT5C (5', 3'-nucleotidase, cytosolic)
- NT5C1A (5'-nucleotidase, cytosolic IA)
- NT5M (5',3'-nucleotidase, mitochondrial)
- XDH (xanthine dehydrogenase)

GO term: dGMP metabolic process
The chemical reactions and pathways involving dGMP, deoxyguanosine monophosphate (2'-deoxyguanosine 5'-phosphate).
Identifier: GO:0046054
Synonyms: dGMP metabolism
Parent terms: is a purine deoxyribonucleotide metabolic process; is a purine deoxyribonucleoside monophosphate metabolic process
Child terms with annotated genes: dGMP catabolic process (7)
